Set: GPS1
Species: Homo sapiens
Database: Enrichr library BioPlex 2017
Set type: proteins that physically interact with the named protein or belong to its complex
Resource: http://bioplex.hms.harvard.edu/

Genes (17):
- APBB3 (amyloid beta precursor protein binding family B member 3)
- COPS7B (COP9 signalosome subunit 7B)
- DET1 (DET1 partner of COP1 E3 ubiquitin ligase)
- KLHL10 (kelch like family member 10)
- DCAF4 (DDB1 and CUL4 associated factor 4)
- MAGEA1 (MAGE family member A1)
- COPS6 (COP9 signalosome subunit 6)
- UBE2M (ubiquitin conjugating enzyme E2 M)
- BTBD1 (BTB domain containing 1)
- CUL3 (cullin 3)
- COPS5 (COP9 signalosome subunit 5)
- FBXL14 (F-box and leucine rich repeat protein 14)
- FBXO7 (F-box protein 7)
- DCAF11 (DDB1 and CUL4 associated factor 11)
- COPS3 (COP9 signalosome subunit 3)
- COPS2 (COP9 signalosome subunit 2)
- COPS8 (COP9 signalosome subunit 8)
